ACSL6 (Homo sapiens): relations recorded in curated interaction databases

ACSL6 interacts with CUL4A (BioGRID) [PMID 32235678]; MAPT (IntAct) [PMID 35063084]; PCMTD2 (IntAct/BioGRID) [PMID 32296183]; PHYH (HPRD) [PMID 12767919]; PRPH2 (BioGRID) [PMID 33961781]; ZNF16 (IntAct) [PMID 21874239]; ZNF655 (IntAct/BioGRID) [PMID 32296183].